Gene set: regulation of organelle assembly
Species: Homo sapiens
Database: Harmonizome dataset GO Biological Process Annotations 2025
Description: Any process that modulates the frequency, rate or extent of organelle assembly. (Gene Ontology, GO_1902115)
Link: http://amigo.geneontology.org/amigo/term/GO:1902115
Set type: biological process
Association: gene-biological process associations from curated gene annotations
Measurement: association by literature curation

Genes (87):
- TBC1D9B (TBC1 domain family member 9B)
- WDPCP (WD repeat containing planar cell polarity effector)
- TBC1D8 (TBC1 domain family member 8)
- SGSM3 (small G protein signaling modulator 3)
- TBC1D1 (TBC1 domain family member 1)
- IFT20 (intraflagellar transport 20)
- CEP295NL (CEP295 N-terminal like)
- ODF2 (outer dense fiber of sperm tails 2)
- TBC1D24 (TBC1 domain family member 24)
- DCDC2 (doublecortin domain containing 2)
- MTMR3 (myotubularin related protein 3)
- PLK2 (polo like kinase 2)
- MCIDAS (multiciliate differentiation and DNA synthesis associated cell cycle protein)
- IFT140 (intraflagellar transport 140)
- RAB11FIP3 (RAB11 family interacting protein 3)
- PIKFYVE (phosphoinositide kinase, FYVE-type zinc finger containing)
- TBC1D12 (TBC1 domain family member 12)
- TBC1D22A (TBC1 domain family member 22A)
- RNF4 (ring finger protein 4)
- PDCD6IP (programmed cell death 6 interacting protein)
- INTU (inturned planar cell polarity protein)
- EZR (ezrin)
- EPHB2 (EPH receptor B2)
- TBC1D3I (TBC1 domain family member 3I)
- CEP76 (centrosomal protein 76)
- C9orf72 (C9orf72-SMCR8 complex subunit)
- CDKL1 (cyclin dependent kinase like 1)
- HCK (HCK proto-oncogene, Src family tyrosine kinase)
- ATG3 (autophagy related 3)
- CYLD (CYLD lysine 63 deubiquitinase)
- DYNLT2B (dynein light chain Tctex-type 2B)
- CHEK2 (checkpoint kinase 2)
- TBC1D17 (TBC1 domain family member 17)
- CDKL5 (cyclin dependent kinase like 5)
- ATM (ATM serine/threonine kinase)
- VPS11 (VPS11 core subunit of CORVET and HOPS complexes)
- ALMS1 (ALMS1 centrosome and basal body associated protein)
- NPM1 (nucleophosmin 1)
- CEP295 (centrosomal protein 295)
- STAM (signal transducing adaptor molecule)
- RAB1B (RAB1B, member RAS oncogene family)
- TBC1D5 (TBC1 domain family member 5)
- STIL (STIL centriolar assembly protein)
- TBC1D22B (TBC1 domain family member 22B)
- TBC1D20 (TBC1 domain family member 20)
- NF2 (NF2, moesin-ezrin-radixin like (MERLIN) tumor suppressor)
- TBC1D2 (TBC1 domain family member 2)
- ARF4 (ARF GTPase 4)
- TBC1D14 (TBC1 domain family member 14)
- RAB5A (RAB5A, member RAS oncogene family)
- GSN (gelsolin)
- RDX (radixin)
- RNF186 (ring finger protein 186)
- RABEP2 (rabaptin, RAB GTPase binding effector protein 2)
- UBQLN2 (ubiquilin 2)
- SDCCAG8 (SHH signaling and ciliogenesis regulator SDCCAG8)
- MSN (moesin)
- DYNC2LI1 (dynein cytoplasmic 2 light intermediate chain 1)
- RABGAP1 (RAB GTPase activating protein 1)
- ATG5 (autophagy related 5)
- TBC1D16 (TBC1 domain family member 16)
- TRAPPC12 (trafficking protein particle complex subunit 12)
- C10orf90 (chromosome 10 open reading frame 90)
- IFT88 (intraflagellar transport 88)
- FUZ (fuzzy planar cell polarity protein)
- ARHGEF9 (Cdc42 guanine nucleotide exchange factor 9)
- CPAP (centrosome assembly and centriole elongation protein)
- MAPK15 (mitogen-activated protein kinase 15)
- STX18 (syntaxin 18)
- TBC1D2B (TBC1 domain family member 2B)
- MTOR (mechanistic target of rapamycin kinase)
- SPICE1 (spindle and centriole associated protein 1)
- TBC1D13 (TBC1 domain family member 13)
- TBC1D10C (TBC1 domain family member 10C)
- TBC1D10A (TBC1 domain family member 10A)
- TBC1D19 (TBC1 domain family member 19)
- KIF9 (kinesin family member 9)
- TBC1D10B (TBC1 domain family member 10B)
- USP6NL (USP6 N-terminal like)
- TBC1D15 (TBC1 domain family member 15)
- SENP6 (SUMO specific peptidase 6)
- ODAD3 (outer dynein arm docking complex subunit 3)
- EFNB1 (ephrin B1)
- TBC1D21 (TBC1 domain family member 21)
- TSG101 (tumor susceptibility 101)
- RAB11A (RAB11A, member RAS oncogene family)
- EVI5 (ecotropic viral integration site 5)
